# PD228417

Organism: Homo sapiens
Source: Probes & Drugs

Targets (6):
- ALDH1A1 (aldehyde dehydrogenase 1 family member A1): biochemical pActivity 4.62
- GFER (growth factor, augmenter of liver regeneration): biochemical pActivity 4.59
- KDM4E (lysine demethylase 4E): biochemical pActivity 5.7
- MAPT (microtubule associated protein tau): biochemical pActivity 4.4
- NPC1 (NPC intracellular cholesterol transporter 1): biochemical pActivity 5.6
- RAB9A (RAB9A, member RAS oncogene family): biochemical pActivity 5.35
